diaminohydroxyphosphoribosylaminopyrimidine deaminase activity
Candida albicans SC5314, Gene Ontology annotations

Catalysis of the reaction: 2,5-diamino-6-hydroxy-4-(5-phosphoribosylamino)-pyrimidine + H2O + H+ = 5-amino-6-(5-phosphoribosylamino)uracil + NH4.

Identifier: GO:0008835
Synonyms: 2,5-diamino-6-(ribosylamino)-4(3H)-pyrimidinone 5'-phosphate deaminase activity
Parent terms: is a hydrolase activity, acting on carbon-nitrogen (but not peptide) bonds, in cyclic amidines; is a deaminase activity
Aspect: molecular function
Evidence codes: IBA biological aspect of ancestor

Genes annotated directly (1):
- FCA1 (cytosine deaminase): enables, IBA
